# ceramide catabolic process

Organism: Xenopus laevis
Source: Gene Ontology annotations
Aspect: biological process
Evidence codes: IEA electronic annotation

The chemical reactions and pathways resulting in the breakdown of ceramides, any N-acetylated sphingoid.

Genes annotated directly (1):
- asah2.L (N-acylsphingosine amidohydrolase (non-lysosomal ceramidase) 2 L homeolog): acts upstream of or within, IEA

Further genes annotated to more specific terms (6):
galc.L, gba1.L, gba2.S, glb1l.L, gm2a.L, gm2a.S

Identifier: GO:0046514
Synonyms: ceramide breakdown; ceramide catabolism; ceramide degradation
Parent terms: is a ceramide metabolic process; is a sphingolipid catabolic process
Child terms with annotated genes: ganglioside catabolic process (3); glycosylceramide catabolic process (3)
